Gene list: Abnormal Reproductive System Morphology MP:0002160
Species: Mus musculus
Database: Enrichr library MGI Mammalian Phenotype Level 4 2024
Set type: genes associated with a phenotype
Resource: http://www.informatics.jax.org/

Genes (48):
- Arhgdia (Rho GDP dissociation inhibitor alpha)
- Bad (BCL2-associated agonist of cell death)
- Bcl2l2 (BCL2-like 2)
- Brwd1 (bromodomain and WD repeat domain containing 1)
- Camk4 (calcium/calmodulin-dependent protein kinase IV)
- Ccne2 (cyclin E2)
- Chst8 (carbohydrate sulfotransferase 8)
- Clmp (CXADR-like membrane protein)
- Cpeb1 (cytoplasmic polyadenylation element binding protein 1)
- Dazap1 (DAZ associated protein 1)
- Dlg1 (discs large MAGUK scaffold protein 1)
- Dmc1 (DNA meiotic recombinase 1)
- Dnaaf6 (dynein axonemal assembly factor 6)
- Ebf2 (early B cell factor 2)
- Efemp1 (epidermal growth factor-containing fibulin-like extracellular matrix protein 1)
- Esr1 (estrogen receptor 1 (alpha))
- Fancc (Fanconi anemia, complementation group C)
- Fgf23 (fibroblast growth factor 23)
- Fkbp4 (FK506 binding protein 4)
- Foxc1 (forkhead box C1)
- Gnrhr (gonadotropin releasing hormone receptor)
- Hnf1a (HNF1 homeobox A)
- Kdf1 (keratinocyte differentiation factor 1)
- Kif15 (kinesin family member 15)
- Kiss1r (KISS1 receptor)
- Lamc1 (laminin, gamma 1)
- Lgr4 (leucine-rich repeat-containing G protein-coupled receptor 4)
- Lmna (lamin A)
- Mcph1 (microcephaly, primary autosomal recessive 1)
- Mei4 (meiotic double-stranded break formation protein 4)
- Mks1 (MKS transition zone complex subunit 1)
- Ncoa2 (nuclear receptor coactivator 2)
- Nebl (nebulette)
- Nos2 (nitric oxide synthase 2, inducible)
- Nr0b1 (nuclear receptor subfamily 0, group B, member 1)
- Nr5a1 (nuclear receptor subfamily 5, group A, member 1)
- Osr1 (odd-skipped related transcription factor 1)
- Pias2 (protein inhibitor of activated STAT 2)
- Pth2 (parathyroid hormone 2)
- Ptpn11 (protein tyrosine phosphatase, non-receptor type 11)
- Rad51c (RAD51 paralog C)
- Rsph1 (radial spoke head 1 homolog (Chlamydomonas))
- Slc19a2 (solute carrier family 19 (thiamine transporter), member 2)
- Spo11 (SPO11 initiator of meiotic double stranded breaks)
- Tmf1 (TATA element modulatory factor 1)
- Tns2 (tensin 2)
- TP63
- Wnt5a (WNT family member 5A)
